GO0019215 intermediate filament binding
Homo sapiens, miEAA, miRWalk GO mature

microRNAs (8):
- hsa-miR-125b-5p
- hsa-miR-148b-3p
- hsa-miR-155-5p
- hsa-miR-186-5p
- hsa-miR-222-3p
- hsa-miR-331-3p
- hsa-miR-34a-5p
- hsa-miR-744-5p
